Organism: Xenopus laevis
Source: Alliance of Genome Resources disease annotations
Evidence codes: IEA electronic annotation

Associated genes (2):
- mecp2.L (methyl-CpG binding protein 2 L homeolog): implicated via orthology, IEA based on MECP2 (Hsa)
- mecp2.S (methyl-CpG binding protein 2 S homeolog): implicated via orthology, IEA based on MECP2 (Hsa)

Disease: X-linked intellectual disability-psychosis-macroorchidism syndrome
A syndromic X-linked intellectual disability characterized by moderate intellectual deficit, manic-depressive psychosis, pyramidal signs and macroorchidism that has material basis in mutation in the MECP2 gene on chromosome Xq28.
Identifier: DOID:0060827
Synonyms: INTELLECTUAL DEVELOPMENTAL DISORDER, X-LINKED, SYNDROMIC 16; Lindsay-Burn syndrome; mental retardation with psychosis, pyramidal signs, and macroorchidism; MRX16; MRX79; MRXS13
Parent terms: is a syndromic X-linked intellectual disability; is a syndrome; is a psychotic disorder; is a Muscle Spasticity
